Gene set: Liver-liver dendritic cell
Species: Homo sapiens
Database: Harmonizome dataset Tabula Sapiens Gene-Cell Associations
Description: liver dendritic cell from liver associated with CL_2000055 (Tabula Sapiens)
Set type: cell type
Association: gene-cell type associations by differential expression of gene across cell types
Measurement: gene expression by RNA-seq

Genes (100):
- CLEC9A (C-type lectin domain containing 9A)
- XCR1 (X-C motif chemokine receptor 1)
- IDO1 (indoleamine 2,3-dioxygenase 1)
- RFPL4AL1 (ret finger protein like 4A like 1)
- S100B (S100 calcium binding protein B)
- HLA-DRB5 (major histocompatibility complex, class II, DR beta 5)
- HLA-DQA1 (major histocompatibility complex, class II, DQ alpha 1)
- HLA-DPA1 (major histocompatibility complex, class II, DP alpha 1)
- GPR157 (G protein-coupled receptor 157)
- RAB7B (RAB7B, member RAS oncogene family)
- HLA-DRB1 (major histocompatibility complex, class II, DR beta 1)
- IFI30 (IFI30 lysosomal thiol reductase)
- RFPL4A (ret finger protein like 4A)
- HLA-DRA (major histocompatibility complex, class II, DR alpha)
- FCER1A (Fc epsilon receptor Ia)
- CLNK (cytokine dependent hematopoietic cell linker)
- CPVL (carboxypeptidase vitellogenic like)
- HLA-DQA2 (major histocompatibility complex, class II, DQ alpha 2)
- TTN (titin)
- PRPS2 (phosphoribosyl pyrophosphate synthetase 2)
- ENO3 (enolase 3)
- PKIB (cAMP-dependent protein kinase inhibitor beta)
- HACD1 (3-hydroxyacyl-CoA dehydratase 1)
- NAPSA (napsin A aspartic peptidase)
- NREP (neuronal regeneration related protein)
- MYOM1 (myomesin 1)
- LAMP3 (lysosome associated membrane protein 3)
- CACNA2D2 (calcium voltage-gated channel auxiliary subunit alpha2delta 2)
- NRL (neural retina leucine zipper)
- ASB2 (ankyrin repeat and SOCS box containing 2)
- SLC8A1 (solute carrier family 8 member A1)
- PDE6A (phosphodiesterase 6A)
- EHHADH (enoyl-CoA hydratase and 3-hydroxyacyl CoA dehydrogenase)
- ITGB1BP2 (integrin subunit beta 1 binding protein 2)
- MYLK3 (myosin light chain kinase 3)
- SPIB (Spi-B transcription factor)
- AGMAT (agmatinase (putative))
- CSTB (cystatin B)
- NR4A3 (nuclear receptor subfamily 4 group A member 3)
- GHRL (ghrelin and obestatin prepropeptide)
- FBN2 (fibrillin 2)
- RAB11FIP3 (RAB11 family interacting protein 3)
- GATM (glycine amidinotransferase)
- CYP2E1 (cytochrome P450 family 2 subfamily E member 1)
- MYL4 (myosin light chain 4)
- DNASE1L3 (deoxyribonuclease 1L3)
- ALPK2 (alpha kinase 2)
- ERP27 (endoplasmic reticulum protein 27)
- SFTPD (surfactant protein D)
- APOA1 (apolipoprotein A1)
- BAMBI (BMP and activin membrane bound inhibitor)
- APOC1 (apolipoprotein C1)
- SFTA2 (surfactant associated 2)
- CNFN (cornifelin)
- SLC25A4 (solute carrier family 25 member 4)
- INSIG1 (insulin induced gene 1)
- NAV1 (neuron navigator 1)
- ACP5 (acid phosphatase 5, tartrate resistant)
- LAPTM4B (lysosomal protein transmembrane 4 beta)
- CRYZ (crystallin zeta)
- ALPK3 (alpha kinase 3)
- AK4 (adenylate kinase 4)
- DUSP4 (dual specificity phosphatase 4)
- MLLT11 (MLLT11 transcription factor 7 cofactor)
- STRIP2 (striatin interacting protein 2)
- GSTM3 (glutathione S-transferase mu 3)
- HLA-DMA (major histocompatibility complex, class II, DM alpha)
- C8G (complement C8 gamma chain)
- AKR1B1 (aldo-keto reductase family 1 member B)
- EMC10 (ER membrane protein complex subunit 10)
- PFKP (phosphofructokinase, platelet)
- NRARP (NOTCH regulated ankyrin repeat protein)
- MASP2 (MBL associated serine protease 2)
- CSTA (cystatin A)
- RASGRF1 (Ras protein specific guanine nucleotide releasing factor 1)
- LPCAT1 (lysophosphatidylcholine acyltransferase 1)
- ALDH1B1 (aldehyde dehydrogenase 1 family member B1)
- LRRK2 (leucine rich repeat kinase 2)
- SPINK5 (serine peptidase inhibitor Kazal type 5)
- PRSS3 (serine protease 3)
- CMBL (carboxymethylenebutenolidase homolog)
- WFIKKN1 (WAP, follistatin/kazal, immunoglobulin, kunitz and netrin domain containing 1)
- ABCG2 (ATP binding cassette subfamily G member 2 (JR blood group))
- PHYHIPL (phytanoyl-CoA 2-hydroxylase interacting protein like)
- PKP2 (plakophilin 2)
- SLC16A4 (solute carrier family 16 member 4)
- FADS2 (fatty acid desaturase 2)
- WDFY4 (WDFY family member 4)
- S100P (S100 calcium binding protein P)
- BHMT2 (betaine--homocysteine S-methyltransferase 2)
- CRYL1 (crystallin lambda 1)
- GCHFR (GTP cyclohydrolase I feedback regulator)
- ILDR2 (immunoglobulin like domain containing receptor 2)
- NPFFR1 (neuropeptide FF receptor 1)
- PPP1R12B (protein phosphatase 1 regulatory subunit 12B)
- INAFM2 (InaF motif containing 2)
- NPW (neuropeptide W)
- ISYNA1 (inositol-3-phosphate synthase 1)
- NKX3-1 (NK3 homeobox 1)
- FDX1 (ferredoxin 1)
